GO term: microtubule plus-end
Species: Drosophila melanogaster
Database: Gene Ontology annotations
Description: The growing (plus) end of a microtubule. In vitro, microtubules polymerize more quickly at the plus end than at the minus end. In vivo, microtubule growth occurs only at the plus end, and the plus end switches between periods of growth and shortening, a behavior known as dynamic instability.
Identifier: GO:0035371
Synonyms: growing microtubule plus end; microtubule plus end
Parent terms: is a microtubule end
Aspect: cellular component
Evidence codes: IBA biological aspect of ancestor; IDA direct assay; IMP mutant phenotype

Genes annotated directly (10):
- CLIP-190 (Cytoplasmic linker protein 190): colocalizes with, IDA PMID:16105886 | located in, IDA PMID:25694447
- Khc-73 (Kinesin heavy chain 73): located in, IDA PMID:21169635
- shot (short stop): located in, IDA PMID:22764224
- Khc (Kinesin heavy chain): located in, IDA PMID:10556085
- Kank (kank): located in, IDA PMID:25203404
- pigs (pickled eggs): colocalizes with, IBA
- Eb1 (Eb1): colocalizes with, IDA PMID:16105886
- sip2 (septin interacting protein 2): colocalizes with, IDA PMID:30726162
- msps (mini spindles): located in, IDA PMID:17889670
- chb (chromosome bows): located in, IMP PMID:23727231; IDA PMID:25694447

Genes annotated directly: is active in, IBA (6):
CG2955, Tbcb, Mst27D, CG32371, CG15306, CG18190
